mRNA 3'-UTR binding (GO:0003730)
Mus musculus, miEAA, GO Annotations indirect mature

microRNAs (159):
mmu-miR-875-5p mmu-miR-93-5p mmu-miR-5114 mmu-miR-363-3p mmu-miR-375-3p mmu-miR-125b-2-3p mmu-miR-466n-3p mmu-miR-450b-5p mmu-miR-709 mmu-miR-743a-3p mmu-miR-694 mmu-miR-1894-5p mmu-miR-876-5p mmu-miR-376b-3p mmu-miR-297c-5p mmu-miR-1949 mmu-miR-1b-5p mmu-miR-5098 mmu-miR-501-5p mmu-miR-433-3p mmu-miR-1199-5p mmu-miR-541-5p mmu-miR-1950 mmu-miR-136-5p mmu-miR-669m-3p
mmu-miR-206-3p mmu-miR-26b-5p mmu-miR-141-3p mmu-miR-3473a mmu-miR-30e-5p mmu-miR-679-3p mmu-miR-185-5p mmu-miR-703 mmu-miR-362-3p mmu-miR-495-3p mmu-miR-3102-3p mmu-miR-802-5p mmu-miR-1931 mmu-miR-1a-3p mmu-miR-23a-3p mmu-miR-344d-3p mmu-miR-3097-3p mmu-miR-92a-3p mmu-miR-292a-5p mmu-miR-92b-3p mmu-miR-470-5p mmu-miR-223-3p mmu-miR-5135 mmu-miR-5116 mmu-miR-466f-3p
mmu-miR-5119 mmu-miR-488-3p mmu-miR-452-3p mmu-miR-1933-3p mmu-miR-23b-3p mmu-miR-190a-5p mmu-miR-467g mmu-miR-324-3p mmu-miR-695 mmu-miR-340-5p mmu-miR-329-3p mmu-miR-669f-3p mmu-miR-129-5p mmu-miR-1896 mmu-miR-125b-5p mmu-miR-205-5p mmu-miR-20b-5p mmu-miR-26a-5p mmu-miR-124-3p mmu-miR-181a-5p mmu-miR-150-5p mmu-miR-320-3p mmu-miR-466m-3p mmu-miR-32-5p mmu-miR-471-3p
mmu-miR-126a-5p mmu-miR-106b-5p mmu-miR-669g mmu-miR-134-5p mmu-miR-146a-5p mmu-miR-21a-5p mmu-miR-410-3p mmu-miR-1192 mmu-miR-344e-3p mmu-miR-466b-3p mmu-miR-25-3p mmu-miR-412-5p mmu-miR-297b-5p mmu-miR-33-5p mmu-miR-875-3p mmu-miR-448-5p mmu-miR-149-5p mmu-miR-367-3p mmu-miR-1964-5p mmu-miR-29a-3p mmu-miR-335-3p mmu-miR-298-5p mmu-miR-3079-3p mmu-miR-3089-5p mmu-miR-546
mmu-miR-686 mmu-miR-675-3p mmu-miR-138-5p mmu-miR-532-3p mmu-let-7b-5p mmu-miR-717 mmu-miR-758-3p mmu-miR-20a-5p mmu-miR-425-5p mmu-miR-370-3p mmu-miR-9-5p mmu-miR-882 mmu-miR-297b-3p mmu-miR-1938 mmu-miR-128-3p mmu-miR-19b-3p mmu-miR-466e-3p mmu-miR-466c-3p mmu-miR-5101 mmu-miR-2136 mmu-miR-15a-5p mmu-miR-743b-3p mmu-miR-186-5p mmu-miR-691 mmu-miR-7b-5p
mmu-miR-466i-3p mmu-miR-3112-5p mmu-miR-665-3p mmu-miR-350-3p mmu-miR-466l-3p mmu-miR-290a-5p mmu-miR-27a-5p mmu-miR-297a-5p mmu-miR-301b-3p mmu-miR-706 mmu-miR-466a-3p mmu-miR-377-3p mmu-miR-106a-5p mmu-miR-669d-5p mmu-miR-3073a-5p mmu-miR-34b-5p mmu-miR-466d-3p mmu-miR-337-3p mmu-miR-1195 mmu-miR-1930-5p mmu-miR-5127 mmu-miR-539-5p mmu-miR-27a-3p mmu-miR-362-5p mmu-miR-466p-3p
mmu-miR-590-3p mmu-miR-17-5p mmu-miR-145a-5p mmu-miR-339-3p mmu-miR-434-3p mmu-miR-363-5p mmu-miR-466o-3p mmu-miR-742-3p mmu-miR-3108-5p
